positive regulation of transcription of Notch receptor target
Mus musculus, Gene Ontology annotations

The activation of transcription of specific genes as a result of Notch signaling, mediated by the Notch intracellular domain.

Identifier: GO:0007221
Parent terms: is a positive regulation of transcription by RNA polymerase II; part of Notch signaling pathway
Aspect: biological process
Evidence codes: IBA biological aspect of ancestor; IDA direct assay; IEA electronic annotation; IGI genetic interaction; ISO sequence orthology; ISS sequence or structural similarity

Genes annotated directly (6):
- Maml1 (mastermind like transcriptional coactivator 1): acts upstream of or within, IGI with Notch1 (has input Hes5) PMID:23160044 | involved in, IEA; IBA
- Maml2 (mastermind like transcriptional coactivator 2): involved in, IEA; IBA
- Maml3 (mastermind like transcriptional coactivator 3): involved in, IEA
- Notch1 (notch 1): acts upstream of or within, IGI with Rbpj (has input Hes1; has input Ptcra; has input Dtx1; has input Nrarp) PMID:12794108; IGI with Maml1 (has input Hes5) PMID:23160044 | involved in, ISO; IEA
- Rbm15 (RNA binding motif protein 15): acts upstream of or within, IDA PMID:17283045
- Rbpj (recombination signal binding protein for immunoglobulin kappa J region): acts upstream of or within, IGI with Notch1 PMID:12794108 | involved in, ISS; IEA; ISO
